SLC34A3 (Homo sapiens): relations recorded in curated interaction databases

SLC34A3 interacts with CLRN1 (IntAct/BioGRID) [PMID 32296183]; GPX8 (IntAct/BioGRID) [PMID 32296183]; SNTA1 (IntAct/BioGRID) [PMID 18468998]; TMEM167B (IntAct/BioGRID) [PMID 32296183]; TMEM234 (IntAct/BioGRID) [PMID 32296183].